Set: GOMF_MEMBRANE_INSERTASE_ACTIVITY
Species: Homo sapiens
Database: MSigDB 2026.2.Hs, GO molecular function
Description: membrane insertase activity
Exact source: GO:0032977

Members (15):
- COX18 (cytochrome c oxidase assembly factor COX18)
- EMC1 (ER membrane protein complex subunit 1)
- EMC10 (ER membrane protein complex subunit 10)
- EMC2 (ER membrane protein complex subunit 2)
- EMC3 (ER membrane protein complex subunit 3)
- EMC4 (ER membrane protein complex subunit 4)
- EMC6 (ER membrane protein complex subunit 6)
- EMC7 (ER membrane protein complex subunit 7)
- EMC8 (ER membrane protein complex subunit 8)
- EMC9 (ER membrane protein complex subunit 9)
- MMGT1 (membrane magnesium transporter 1)
- MTCH1 (mitochondrial carrier 1)
- MTCH2 (mitochondrial carrier 2)
- OXA1L (OXA1L mitochondrial inner membrane insertase)
- TIMM22 (translocase of inner mitochondrial membrane 22)
